Regulator: HIF1AN (hypoxia inducible factor 1 subunit alpha inhibitor)
Species: Homo sapiens
Database: RegNetwork

Targets (10):
ASB9 HDAC1 FBF1 ASB13 ASB4 HDAC2 VHL HIF1A HDAC3 INVS
